Phenotype: abnormal cerebellar molecular layer
Species: Mus musculus
Database: Mouse Genome Informatics, Mammalian Phenotype annotations of single-gene genotypes
Description: any structural anomaly of the outermost layer of the cerebral cortex that contains the parallel fibers of the granule cells, interneurons such as stellate and basket cells, and the dendrites of the underlying Purkinje cells
Identifier: MP:0000889
Synonyms: abnormal molecular layer
Parent terms: is a abnormal cerebellar layer morphology
Child terms with annotated genes: thin cerebellar molecular layer (31)

Genes whose perturbation gives this phenotype (43):
- Atm (ataxia telangiectasia mutated): Atm<tm1Bal>/Atm<tm1Bal> PMID:9356511
- Ccr10 (C-C motif chemokine receptor 10): Ccr10/Cntnap1<tm1Bhat>/Ccr10/Cntnap1<tm1Bhat> PMID:17549747
- Psap (prosaposin): Psap<tm2.1Juma>/Psap<tm2.1Juma> PMID:20175216; Psap<tm1Suz>/Psap<tm2.1Juma> PMID:20175216
- Il1rapl1 (interleukin 1 receptor accessory protein-like 1): Il1rapl1<tm1.1Hesk>/Il1rapl1<tm1.1Hesk> PMID:19811529; Il1rapl1<tm1.1Hesk>/Y PMID:19811529
- Shank2 (SH3 and multiple ankyrin repeat domains 2): Shank2<tm1Mgle>/Shank2<tm1Mgle> PMID:27903723
- Myh10 (myosin, heavy polypeptide 10, non-muscle): Myh10<tm3Rsad>/Myh10<tm3Rsad> PMID:15034141
- Grin2c (glutamate receptor, ionotropic, NMDA2C (epsilon 3)): Grin2c<tm1(Grin2b)Ulme>/Grin2c<tm1(Grin2b)Ulme> PMID:15519237
- Gas1 (growth arrest specific 1): Gas1<tm1Fan>/Gas1<tm1Fan> PMID:11456442
- Gnptab (N-acetylglucosamine-1-phosphate transferase, alpha and beta subunits): Gnptab<nym>/Gnptab<nym> PMID:25107912
- Acp2 (acid phosphatase 2, lysosomal): Acp2<nax>/Acp2<nax> PMID:15503243
- Cdk5r1 (cyclin dependent kinase 5, regulatory subunit 1): Cdk5r1<tm1Lht>/Cdk5r1<tm1Lht> PMID:9010203
- Gpr37l1 (G protein-coupled receptor 37-like 1): Gpr37l1<tm1.2Gtva>/Gpr37l1<tm1.2Gtva> PMID:24062445
- Arsa (arylsulfatase A): Arsa<tm1Gie>/Arsa<tm1Gie> PMID:9728336
- Unc5c (unc-5 netrin receptor C): Unc5c<rcm>/Unc5c<rcm> PMID:1401878
- Prkcg (protein kinase C, gamma): Prkcg<em1Jpka>/Prkcg<em1Jpka> PMID:33478986
- Cdkn2c (cyclin dependent kinase inhibitor 2C): Cdkn2c<tm1Bbd>/Cdkn2c<tm1Bbd> PMID:16260494
- Susd4 (sushi domain containing 4): Susd4<tm1Lex>/Susd4<tm1Lex> PMID:32179479
- Ca8 (carbonic anhydrase 8): Car8<wdl>/Car8<wdl> PMID:26586559
- Plxna2 (plexin A2): Plxna2<nmf454>/Plxna2<nmf454> PMID:18327254
- mea (meander tail): mea/mea PMID:8292822
- Cacna1a (calcium channel, voltage-dependent, P/Q type, alpha 1A subunit): Cacna1a<tm1Lory>/Cacna1a<+> PMID:28688851
- Prnp (prion protein): Prnp<tm3Lnq>/Prnp<tm3Lnq> PMID:23959875
- Atp6v0a1 (ATPase, H+ transporting, lysosomal V0 subunit A1): Atp6v0a1<em2Hisa>/Atp6v0a1<em2Hisa> PMID:33833240
- Cntnap1 (contactin associated protein-like 1): Ccr10/Cntnap1<tm1Bhat>/Ccr10/Cntnap1<tm1Bhat> PMID:17549747
- Ptch1 (patched 1): Ptch1<tm1Mps>/Ptch1<+> PMID:19147535
- Cntn1 (contactin 1): Cntn1<tm1Brns>/Cntn1<tm1Brns> PMID:10595523
- Grid2 (glutamate receptor, ionotropic, delta 2): Grid2<ho-Nancy>/Grid2<ho-Nancy> PMID:2400906; Grid2<tm1Mim>/Grid2<tm1Mim> PMID:11739579; Grid2<ts3>/Grid2<ts3> PMID:25250835
- Phyhipl (phytanoyl-CoA hydroxylase interacting protein-like): Phyhipl<em1Tsdk>/Phyhipl<em1Tsdk> PMID:33712038
- Pura (purine rich element binding protein A): Pura<tm1Kkh>/Pura<tm1Kkh> PMID:12972605
- Nr1d1 (nuclear receptor subfamily 1, group D, member 1): Nr1d1<tm1Ven>/Nr1d1<tm1Ven> PMID:10704394
- Gm2a (GM2 ganglioside activator protein): Gm2a<tm1Rlp>/Gm2a<tm1Rlp> PMID:9223328
- Ccnd2 (cyclin D2): Ccnd2<tm1Wbg>/Ccnd2<tm1Wbg> PMID:10101126
- Casp3 (caspase 3): Casp3<tm1Flv>/Casp3<tm1Flv> PMID:8934524
- stu (stumbler): stu/stu PMID:7225892
- Kcnj6 (potassium inwardly-rectifying channel, subfamily J, member 6): Kcnj6<wv>/Kcnj6<wv>; Kcnj6<wv>/Kcnj6<wv> PMID:2723742; Kcnj6<wv>/Kcnj6<wv> PMID:9520333; 1 more
- Sptbn2 (spectrin beta, non-erythrocytic 2): Sptbn2<Gt(XK442)Byg>/Sptbn2<Gt(XK442)Byg> PMID:20231455
- tmgc4: tmgc4/tmgc4
- Nfia (nuclear factor I/A): Nfia<tm1Rmg>/Nfia<tm1Rmg> PMID:17553984
- Slc9a1 (solute carrier family 9 (sodium/hydrogen exchanger), member 1): Slc9a1<swe>/Slc9a1<swe> PMID:9335342
- Rora (RAR-related orphan receptor alpha): Rora<sg>/Rora<sg> PMID:13912552; Rora<tmgc26>/Rora<tmgc26> PMID:20722722
- Bicd2 (BICD cargo adaptor 2): Bicd2<tm1.1Hgrd>/Bicd2<tm1.1Hgrd> PMID:24614806
- Fbxo41 (F-box protein 41): Fbxo41<tm1(KOMP)Vlcg>/Fbxo41<tm1(KOMP)Vlcg> PMID:26063905
- Slc9a6 (solute carrier family 9 (sodium/hydrogen exchanger), member 6): Slc9a6<tm1Dgen>/Y PMID:26515654

Further genes annotated to more specific terms (22):
Cend1, Thrb, Mast1, Klhl1, Rogdi, BY367451, Pianp, Mapk8ip2, Atp2b2, Neurod4, Afg3l2, Wwox, Bmi1, Skor2, Cacna1g, Map1a, Ank3, Foxp2, Ip6k3, Slc25a46, Tubb4a, Aff1
